mitochondrial complex V (ATP synthase) deficiency nuclear type 3
Xenopus tropicalis, Alliance of Genome Resources disease annotations

A mitochondrial complex V (ATP synthase) deficiency that has material basis in mutation in the ATP5E gene on chromosome 20q13.

Identifier: DOID:0060332
Synonyms: ATP5F1E-RELATED CONDITION; ATP6V0A4-RELATED CONDITION; DECREASED ACTIVITY OF MITOCHONDRIAL ATP SYNTHASE COMPLEX; MC5DN3; mitochondrial complex V (ATP synthase) deficiency, ATP5E type
Parent terms: is a mitochondrial complex V (ATP synthase) deficiency
Evidence codes: IEA electronic annotation

Associated genes (1):
- atp5f1e (ATP synthase F1 subunit epsilon): implicated via orthology, IEA based on ATP15 (Sce), ATP5F1E (Hsa)
